Gene set: KURAMOCHI
Species: Homo sapiens
Database: Harmonizome dataset CCLE Cell Line Gene Expression Profiles
Set type: cell line
Association: gene-cell line associations by differential expression of gene across cell lines
Measurement: gene expression by microarray

High expression (555):
BCAM, MAPK15, WFDC11, NXPH2, AFAP1L2, LEMD1, RERE, CCDC146, LOC100507221, EMX2, CARNS1, SPTAN1, GDPD5, CNOT4, S100A1, BOC, LGR6, UBXN11, BBS1, LRRN2, FBXO44, PNMA8A, ELMO2, ERF, AGRN,
ARL13B, MSLN, NYNRIN, APBB3, WLS, PLTP, BHLHE41, ZNF250, VANGL2, KPNA6, UBE2H, FGFR1OP2, C17orf78, LOC100130502, PUF60, LINC00540, ZFPM2, PTPN14, ARHGAP39, PODXL, STK38L, NCDN, SIX5, TSPAN18, ZHX2,
CIC, FGFRL1, IRF2BP1, CASTOR3P, ARHGEF17, BCAT1, LY6E, RNF31, ETFRF1, DNAI7, PHACTR4, GJA8, RAPGEF3, CDH6, PAX8, ANGPTL1, ZNF503-AS2, TMEM39B, SSBP3, NMNAT2, TP53, DMWD, THBS3, SLPI, BCL9,
LOC100129098, MED21, VAMP2, SERPING1, HOXD4, TM7SF3, GPR20, PUM1, LRRTM1, SLC26A7, HIF3A, ZNF467, NUMA1, PLXNA4, LSMEM1, HOXD3, DRC11, LYPLA2, EIF4G3, GPR162, ABCA2, PTGS1, TCF15, ACADVL, TENM4,
FYN, CRB2, UBE4B, PPP1R16A, EYA4, SOX17, ITM2C, TSHZ2, PILRB, WT1, KCNE2, KIAA0319L, DYRK1B, BMP7, NECTIN2, TSPYL5, HSPG2, ZYX, DBN1, SLC35H1, ZNF423, CTF1, CCNY, FBXO42, ATP2B4,
FAM171A2, IMPG2, TBX19, TSC2, SYNGAP1, ADGRL3, INTS13, ADGRG2, WDTC1, IL11RA, MAF1, TRIM62, NAB1, FZD6, KRAS, RHPN1, KCNJ5, RASSF8, BNC2, KLK8, PPFIBP1, USP33, LGR5, ANKFY1, XRCC1,
FAM182B, PEA15, EMX2OS, SIAH3, LYPD1, JMJD8, ZNF646, AFDN-DT, AHDC1, GAL3ST3, GALNT17, AFDN, DIRC3, VPS28, ZNF503, RAB6B, PLEKHG2, KDELR1, EXTL2, MAP4K3, PTK2, TRAF7, ATP1B2, PDLIM7, MIER1,
ZNF644, ZMYND8, NPR1, COL26A1, AGAP3, PHF20L1, CLSTN1, NSUN4, MORN5, LOC90246, MINK1, GABARAP, TRAPPC14, FAAP20, LAMC1, C1QTNF7, SSC4D, SLC4A2, NAT14, ZBTB22, MEIS1, WT1-AS, PTK7, GRINA, SLIT3,
MICU2, RNPC3, KMT2C, ATF2, PITPNM1, BMPR1B, EXOC4, CCNL2, ZHX1, SRGAP3, RSRP1, STRN4, SAP25, DPEP3, NRAD1, DNAJB6, SOX18, PAQR6, ZNF252P-AS1, PTGDS, WNT6, LOC100505650, AJAP1, ASAP1, RAB11B,
BRSK1, SPEN, ZNF16, TMEM222, TSC22D1, ZNF580, GARNL3, ZNF574, CTXN1, CYP11B2, LHPP, SLC6A12, SPHAR, RTN2, CREBRF, ZBTB46, TAB2, ZFTA, SLC1A3, CYTH2, HP1BP3, CYP17A1, DVL2, CHD3, SPON1,
CDK18, KIAA1217, SEMA6C, TMEM102, SLC34A2, RNF180, FBXW11, IGFBP2, TNNT2, RNF139, EFNB1, DAPL1, THNSL1, STRN3, SCAF1, ZNF252P, OSBPL2, APOA1, SSPN, ALPL, TSGA10, KATNIP, TM2D1, MYSM1, RCOR3,
GPBP1L1, GATAD2B, MDH1B, KCNQ1OT1, EFR3A, SOX13, SCUBE1, KIF1B, IFT140, FAM91A1, IBSP, HDAC7, IFT88, ACIN1, PLD3, ATP6V1B1, ZRANB2, PKD1, METTL27, LIX1, PTP4A3, TMEM139, PTPRD, SMPX, COL18A1,
GJA4, AOC4P, ZMYM4, HECTD3, FABP3, SLIT2, PSD2, LRSAM1, FAM181A, ZNF251, TLN1, TPPP3, PEX14, FAM107A, DIDO1, USP35, ATP1A2, EXT1, NSMF, CRABP1, ARAP1, PARS2, LIMK2, CP, AIF1L,
HBP1, PBXIP1, EPS8L1, COL9A2, ENO3, FGF18, TMEM184B, CDC42EP4, CILP, LINC00102, WNT7A, XKR4, CTBP1, TMEM100, PELP1, GNGT1, PLEKHG1, SZT2, LOC284379, TRARG1, FCHSD1, LTBP4, SELENOP, FAM217B, APP,
RAB11FIP2, SPSB1, PCMTD1, PLD2, PRKCI, FNDC10, TLL2, CPSF1, TCF7L1, CPSF7, FXR2, DNAJC16, HP, RHEX, RAI2, CYRIB, FSCN2, GNAS, WDR37, ARID1A, CAPNS1, SORCS1, PDE9A, CHODL, TYW2,
LINC00113, DLG4, PCNX3, ABLIM1, NFIA, NRBP2, IFI6, CASP9, CCDC8, CLIP3, LOC653739, SMIM11, ST6GALNAC6, CAMKMT, WFDC2, REG3G, ZFTRAF1, SLC48A1, MACF1, STON1, KLHL14, ZNF512B, SCAF8, INAFM1, SETD1A,
LRRC8D, GPATCH2, TGM1, ZNF34, YWHAE, HSF1, ZNF300P1, EAPP, ENTREP2, PLPPR2, PNPLA2, HNRNPUL1, RYK, NHERF2, IGSF8, CELSR2, PARP10, DCAF6, ITM2B, PHF12, SMARCD3, DERL1, LINC01555, MYL9, NCSTN,
PHOX2A, TOR1AIP2, SRSF11, BBOX1, GABARAPL3, GLI4, TAS2R10, LRRC41, ERBB4, LEFTY2, TPTE, NHSL3, PTH2R, LAPTM4B, LOC440981, CD81, RICTOR, PTPA, C1QTNF3, BIRC6, ZBTB48, IGF2BP2, SYT5, CFAP47, BBC3,
OXGR1, SALL2, TMOD1, TRAPPC1, MYBBP1A, HMG20A, SELENOF, MFGE8, PART1, HHIPL2, TXLNA, HDGF, TBC1D9B, MED25, TMEM150A, PRCC, TM9SF4, CXXC5, APLP2, SLC2A12, PREPL, DMBX1, GPAA1, ZFHX2, SAMD4B,
MAMDC2, DNAI4, NPAS1, KLK7, SVIL, ATXN1, TNNI1, MNMIP1, YME1L1, KCNIP1, PRRC2B, SELENBP1, RBM39, PHF23, FBXL3, DHX57, YAP1, LAMA5, KCNK15, PDE6B, H1-8, GLIS3-AS1, TBL1XR1, GUCY1B2, QPCTL,
ZNF572, CUL7, FBH1, ZNF436, PBX2, GARIN1A, CAMTA1, UBALD1, FOXS1, DLX4, ZBTB35, CTCFL, VASN, DPP4, DVL3, RIMOC1, RNF220, AKIRIN1, C8orf44, PI16, TMTC1, STX16, AHCYL1, HIPK3, SERPINA5,
SYCP2, RBMXL1, HEATR5A, LINC00311, WFDC9, SLC35B3, ARL4D, AMY2B, EGFL6, ARID4B, DES, MARK4, CYP21A2, WASHC5, PSD, SERTAD3, SERTM1, ZBTB7B, ZNF687, CRIP2, WBP2NL, CFAP69, CLK1, PLXNB1, MYL11,
ZFP36L2, DACH1, ARMC2, AKR1A1, AXIN1

Low expression (1038):
TMEM62, PSMD11, LYSMD4, MRPL51, MYL3, LOC283693, TAGAP, OFCC1, TEX36, ZNF236, ADO, TREM2, KICS2, LINC02875, HPGDS, LOC100131691, GPA33, ZNHIT3, SLC5A7, NHSL1, IGSF21, CREG2, DIO2, SNORA74A, TMEM132D,
LORICRIN, MEI1, LOC643355, ZNF324B, HDAC8, GGNBP2, SNRPB, PPDPFL, MBD2, ANKRD26P3, MIR646HG, RMC1, KGD4, COL21A1, LOC100506858, ORM2, ZACN, GBA3, LOC284865, SLCO2B1, FCAR, TNFRSF18, TRH, SIRT6, PI4K2B,
RMI1, PLAAT5, DMRTC2, LRRCC1, CBR3-AS1, CES5A, RHOXF1, LIN54, WNT16, CIMIP1, ASB5, DHX58, RFX6, ADGRF3, MOGAT1, MAPKAPK5, MRPS18C, PRSS36, PET117, CR1, HYKK, RTTN, LINC00518, TAF9, LDAF1,
PROKR2, CYP27B1, INTS10, SP7, DIP2C-AS1, ARL11, SRY, STRA13, SPMIP6, FN3KRP, LGALS14, CCDC59, ZNF830, IER3IP1, NME9, MGC15885, TDRD5, SERPINB13, TEX101, FBXO9, CCT6B, ZNF207, VPS33B, EDIL3, TDRD6,
SCNN1G, SPINK13, TAOK3, TMPRSS11D, VIP, DMBT1, TCL1A, RHOT1, CETN3, NECAB2, CDC5L, HTATSF1, MRPL40, GPR6, RHAG, DNAI2, SEMG1, DACH2, MTCP1, MRPL46, COX18, CMAS, TACO1, ANO3, CD247,
PEX12, NDUFAF5, C17orf75, SIGLEC9, ATOH7, SLC4A1AP, KCNA4, PTPRH, SECTM1, ARHGEF38, PDYN, RIC3, GTF2A1, CLVS1, CRYM, DHRS9, LONRF1, SPATA19, NDUFAF1, INVS, GRM6, CCNH, SLC35F3, DPH6, SLC67A1-AS,
RAD51D, TMEM220, GHRHR, TMEM167A, CMC1, PARVG, OR10J1, FGF7, OTUD7A, DHRS7, NUP37, HCN4, VPS37A, GPR15, KSR2, FAS-AS1, CALCA, POLD2, BATF2, MROH2B, IRGC, ETAA1, RIMKLA, PAX3, FLJ31104,
KRTAP3-2, CHCHD2, EIPR1, PDE5A, MAGEB4, TEX47, MRPS17, PUS10, TMEM72-AS1, GAN, PLPP4, LOC148709, HLA-F-AS1, ATG10, SATB2, OR1A2, KLHL6, C2CD4A, TEX22, PDE8B, JMJD6, PABPC1L2B, LINC01599, MVB12B, PICSAR,
GTF2A2, RIT2, KLRC4, PRIM2, TCHP, NAA11, LOC339568, CEACAM3, APTX, HLA-DRA, RASL11A, PRIM1, OR2S2, MSRA, HEXA-AS1, TRAPPC5, XKRX, PMCH, CFHR2, CYGB, NUDCD3, PDE10A, UTF1, GPR85, VSIG10,
RRM1, CIAO2B, PTCD2, SPRR2A, MICOS13, CNPY1, INSM1, ABHD5, COX11, TEX11, SLC4A4, MYO19, RNASEH1, COQ5, CCDC83, GDF10, LILRA1, NLE1, LOC100506882, HBBP1, MRPL58, GIN1, ZNF839, ZFY-AS1, GALK2,
POU4F2, LOC283856, PCDHA3, SLC39A3, KERA, SCN2A, LOC100506585, AURKC, NT5C1B, BLNK, MYO1H, AQP8, SNRPB2, COL4A3, MAB21L2, BICDL1, NUDT18, AACSP1, TTTY12, POC1B, MYBPC1, MIB1, TOMM7, CA14, POLI,
TEX19, PHLPP1, CDCA3, HCLS1, INTS2, MCPH1, ANO7, FAM151A, DCHS2, PDS5A, DCT, RDH8, ACP1, SLA, PRPS1L1, PTPRO, LGALS8-AS1, PPEF2, AP4E1, EFHB, TIMM9, DPYD, CXCL6, LBP, TRIM35,
H19, CYP27A1, CWC27, SLC30A10, GPR65, ABCC8, LRRK2, TRIAP1, MAGEC1, DDB2, CYP1A2, MYO7A, NFYB, NR5A2, LINC00189, DPEP2, TMOD2, SAAL1, PTRHD1, NUDT1, SIGLEC1, MYOM2, NLRP5, RPS19BP1, MRPL27,
MARCHF1, TRAV9-2, CHMP7, PPY, SERPIND1, FGF22, ITGB6, KCNA3, TEX14, SFTA2, ZBTB20-AS1, ITGB1BP1, AMZ2, DDX43, LOC100506504, GGCT, PAXBP1-AS1, PARP16, CHPT1, PPP3R2, ZNF491, PROM2, CCNA2, AEN, KRT27,
VPS29, KIR2DL4, PLAC4, TRAV12-3, NXT2, KIF5A, TMED8, FLJ32790, ALG13, LINGO3, SLC25A2, CDC20B, TRPA1, MRPL32, LANCL2, NLRP8, MPLKIP, USP30, POMK, SEC61G, HAUS1, TMEM176A, PRM1, DDX23, CYP8B1,
SLC22A16, ZNF471, SIM1, MYBPC2, C12orf42, PTGIR, LALBA, DYM, DNAAF1, MANEAL, MAGEE1, ATRAID, ZNF710, CDCA2, PRSS58, FBP2, SOHLH1, INSIG2, TIMM21, JARID2-AS1, NKAP, TAS2R3, ZFP42, MTNR1A, ACD,
CD28, GPRIN3, CXCR1, SENP1, ERVV-1, DHX32, SLC7A8, C19orf73, PCGEM1, COPRS, F13A1, CYP3A43, THAP6, P4HA3, MYT1L, DISP2, ESF1, CEP120, COMMD4, BCL2L14, ESX1, CD1C, TTR, LIAS, ZNF101,
ZNF19, TFCP2, FUT9, SERPINB4, PSMD12, RIMS2, PSG9, COL27A1, UQCC6, SCGB1A1, SLC35D4, SUZ12, DIPK2B, GPX5, ARL9, ZNF607, DERA, RAB9A, NDUFA12, PTGDR, KCNE4, HIPK4, ADGRD1, PFKFB4, OTP,
MORN3, C15orf61, MRGPRX2, LRRC37B, PIN1P1, RAB27A, ZPBP, PXDNL, MTREX, HTN1, MMUT, TNF, FH, NPAS4, SP2, GABRB2, ATAD3C, TTLL11, ADAM22, ZNF396, POLE2, SLC6A3, SUPT4H1, SLC39A6, WIPF3,
POP5, NME1, GZF1, KRR1, GJA10, TMEM229B, CNTN1, PDCD5, SLC25A27, LOC257396, ARX, MPHOSPH9, LOC100506274, ANAPC11, LINC00525, ABI3, CD300A, MPHOSPH6, MAGOHB, NARS1, HBB, ALOX5AP, AGGF1, LINC01561, TAS2R41,
GRB2, LRR1, TRAV12-2, HEPH, CHRM4, FTSJ3, CASP14, GH1, RHNO1, FRG1, WDR41, OR51B6, ZNF200, OR2B6, OR51B5, PGGT1B, IRAK1, RRM2, GABRB1, TIPIN, CPLANE2, LYZL6, EMG1, SLC23A2, UBL4A,
EXOSC9, FLJ25758, CCT2, GANC, FAM32A, HECW1-IT1, RP9, EOMES, BPESC1, TSFM, FLJ30679, ZMAT4, SERPINB7, GPR82, SLC22A14, ATXN3L, DPY19L2P3, CTSG, POU4F1, SH2D3C, MCHR1, GINS2, BTF3, RTRAF, TSHZ3,
C9orf43, TLR8, CENPO, MCMBP, PRMT7, WASHC3, LOC730098, WNT4, FECH, FANCE, MYPN, TAAR2, LUZP4, PAQR4, NUDT2, DRP2, IL1B, PLEK, RASA1, SEC11C, SIVA1, FAM181B, LOC284395, MFSD11, HAUS2,
MOG, KPNB1, UTP6, BCL6B, ACKR5, TMEM239, OPN4, MDN1, MLLT3, CINP, GALR3, NANS, CRISP3, PCDHAC1, LOC100507654, NLRP14, MED12L, RBFA, PEX5L, WDR7, FANCD2OS, NDUFA6, LGALS8, GPRASP1, PSMD9,
CCR1, CAPNS2, USH1G, IKZF3, CKAP2L, SV2B, LOC81691, UNC119B, PENK, RXFP3, RPS27L, COMMD8, PAPOLB, CNOT7, SLC24A3, TRMT61B, LOC286059, BIRC5, SMC3, PRPS2, SPATA9, RET, ATG4A, PAX2, SPON2,
LOC151760, CSRP3, MBD1, MRPS7, CABLES1, RASGRF1, SCGB2B2, ISOC1, PTRH2, GABBR1, MIR3936HG, ADGRE3, NCR2, HOXC11, RBMX2, MUCL1, TEX38, AADACL2, TMEM128, MIX23, SNX25, PDSS2, GNG3, ADCYAP1, ENOPH1,
EMC8, HSD11B1, THUMPD3, CACNB2, PRNT, FKBP3, PRR9, CDH4, GREM1, IGHV4-34, MAP2K1, HCN1, CBR3, TMEM121B, UBAP1L, KCNAB1, NAAA, URGCP, RWDD3, COL17A1, ITIH4, UTS2B, ZCRB1, CAMK2N2, XPA,
FTSJ1, SUN5, SKAP2, MC4R, CIT, TSSK1B, MTIF3, SMOC1, OR12D3, TECTB, FASTKD5, ZFP30, PHYHIPL, DDI1, LCE1B, DUS2, DNAH8, NR2C2AP, NXT1, RAD51AP1, ATF5, FAM9B, TNFRSF13C, HCCS, BRWD3,
B4GALNT2, BRCC3, KCNK13, RFC5, GRK3, CDH17, SPEM2, CYB5R4, FRRS1L, TBC1D1, DENND2C, CNBD1, RPL27A, NLRC4, PPAN, GDNF, CLN8, KANSL1-AS1, AMDHD1, SLC7A6OS, PSMC3IP, CYSLTR1, SLAMF1, DDX50, REX1BD,
MIR9-1HG, SRP68, PRF1, PIF1, EIF1AY, BMP15, FNDC4, ESR2, APOBEC3D, TNFAIP8, CISH, RALYL, SLC28A2, ACP4, DUT, SMYD1, HPF1, PIGW, POU2AF1, MARCHF9, R3HCC1, CCDC43, CHCHD1, CYP2B7P, TLR6,
STARD5, PPCDC, PPID, HAS3, TFF2, TRIB3, SFTPD, HNRNPA3P1, CNOT9, NOL11, CBLN4, CLDN6, ATP5F1A, SSR4, SPRR2C, MYO18B, DCHS1, DIMT1, LOC100507391, APOM, LOC541472, RANBP1, MOGAT2, PIGX, BANP,
ART3, DONSON, LOC340357, KNSTRN, KLLN, STH, TMEM145, COG4, YTHDC2, CENPA, HUS1, LOC283194, LOC100507201, RPS4Y1, GMNC, PWP1, CEP290, PGM2, NDUFAF8, MCTS1, GCGR, CLXN, NDUFS4, REEP4, FOXM1,
RXYLT1, CORIN, FAM201A, CEACAM4, PRR35, FCN3, CSTF2, NDNF, TMEM151B, FOXN4, ANKRD39, AMER2, KPNA2, GPR37L1, PRDM6, TSPAN11, GPR78, ZNF667, COQ3, VSIG4, GSKIP, AATF, ARHGAP11A, LRRC43, PTTG2,
RAET1E, ADARB2-AS1, CD244, E2F7, HOXB5, SLC17A3, PABPC5, FCMR, KRTAP4-12, PREB, CXXC1P1, SRRD, TICRR, GIPC3, CYP2B6, ZNF557, RORA, KIR2DL3, FA2H, VTN, TROAP, SLF1, LPGAT1, ADAM18, UBE2D1,
GGTLC1, TIMD4, RCVRN, SPATA18, SLC31A2, XAGE3, ZXDB, SEMA4F, JMJD7, FAP, DHX29, RBM41, SLC25A5, PIGL, NAP1L2, IGLV7-43, FAM170A, SSR4P1, TXNL4A, LINC00485, YAF2, OTOGL, C3orf70, ZWINT, HINT2,
CMC4, THBD, ANKRA2, CTAGE11P, LOC283887, RBX1, PLK5, CEP192, KRTAP4-9, SALL4, CHCHD4, CSF1R, DEFA5, UNC45B, ACTR6, ADGRG4, TIMM23, F9, SEC61B, CHAT, PTPMT1, IGHV1-69, KRTAP10-11, HIVEP3, ZNF337,
ENTPD6, ARID5A, FCRL2, PSMA4, ERI1, TTLL2, ZNF295-AS1, GCKR, AMER3, PARL, LOC283588, FBXO22, PSMC5, TM4SF18, TCL1B, FNDC1, JPT1, AVL9, GUCA1A, TXNL1, HNMT, LRTM1, SEC22C, C1orf54, LOC100506358,
UFD1, LOC340074, VSTM1, KBTBD8, TULP2, EPB41L4B, LAG3, DUOX2, PPM1L, FAM110A, RBMY2FP, INTS15, MDM2, ALYREF, LENEP, MTUS2, MRPS23, FITM2, LOC100506895, CCR2, SPAG9, ADK, CDKN3, MVK, LRRC59,
CA1, CBX3, OR2F2, ZNF766, PHB1, MNX1, NOSTRIN, PTGR3, TRMU, KCTD2, SAP30BP, SNX11, C1orf87, CCDC25, IRS4, MYF6, TTLL13, KLHL41, NSDHL, MAP6, BCAR4, MBL2, MRPL16, HOXA2, PLP1,
PIEZO2, RBFOX3, C4BPA, SFXN1, GLIPR1L1, DKFZP434J0226, CD69, CD27, A4GNT, MRM1, FGF14, LRRC31, CISD1, BLOC1S6, CALCOCO2, PPP1R14D, SLITRK6, TAFA1, CIMIP2C, SLC25A46, FLJ41757, CHMP6, ADGRE2, ADAMTS20, MAPT-AS1,
MFSD6L, SPAG5, ACSBG1, DPP6, SLC20A1, SYCE1, ZNF700, STRIP2, ZNF367, NAA10, PDE8A, ZNF215, MROH8, RRN3P2, ENOX2, LOC100507560, FLVCR1-DT, GLRX5, HNRNPH3, MARCHF10, GVINP1, RFPL3, HAUS7, CIDEC, LOC100128993,
RYR2, GALNT1, ETFA, MAPK6, VTI1A, CD93, TMEM174, LOC100130458, PRPS1, IL2RG, TKTL2, SEC23B, IRAK3
